# regulation of keratinocyte migration

Organism: Homo sapiens
Source: Harmonizome dataset GO Biological Process Annotations 2023
Set type: biological process
Association: gene-biological process associations from curated gene annotations
Measurement: association by literature curation

Any process that modulates the frequency, rate or extent of keratinocyte migration. (Gene Ontology, GO_0051547)

Genes (12):
- FGF10 (fibroblast growth factor 10)
- MMP9 (matrix metallopeptidase 9)
- ARF6 (ARF GTPase 6)
- EPB41L4B (erythrocyte membrane protein band 4.1 like 4B)
- EPPK1 (epiplakin 1)
- MAP4K4 (mitogen-activated protein kinase kinase kinase kinase 4)
- MAPRE2 (microtubule associated protein RP/EB family member 2)
- FGF7 (fibroblast growth factor 7)
- ADAM9 (ADAM metallopeptidase domain 9)
- PTEN (phosphatase and tensin homolog)
- IQSEC1 (IQ motif and Sec7 domain ArfGEF 1)
- MTOR (mechanistic target of rapamycin kinase)

Link: http://amigo.geneontology.org/amigo/term/GO_0051547
